GO term: Delta14-sterol reductase activity
Species: Candida albicans SC5314
Database: Gene Ontology annotations
Description: Catalysis of the reaction: NADP+ + 4,4-dimethyl-5-alpha-cholesta-8,24-dien-3-beta-ol = NADPH + H+ + 4,4-dimethyl-5-alpha-cholesta-8,14,24-trien-3-beta-ol.
Identifier: GO:0050613
Synonyms: C-14 sterol reductase activity; D14-sterol reductase activity; sterol C-14 reductase activity
Parent terms: is a oxidoreductase activity, acting on the CH-CH group of donors, NAD or NADP as acceptor
Aspect: molecular function
Evidence codes: IBA biological aspect of ancestor; IGI genetic interaction; ISS sequence or structural similarity

Genes annotated directly (1):
- ERG24 (delta(14)-sterol reductase): enables, IGI with SGD:S000005224 PMID:11897574; ISS PMID:11897574; IBA
